Organism: Homo sapiens
Source: Gene Ontology annotations
Aspect: molecular function
Evidence codes: IBA biological aspect of ancestor; IDA direct assay; IMP mutant phenotype; ISS sequence or structural similarity; TAS traceable author statement

Genes annotated directly (6):
- SLC35D1 (solute carrier family 35 member D1): enables, IBA
- SLC35A3 (solute carrier family 35 member A3): enables, TAS PMID:10393322; TAS
- SLC35D2 (solute carrier family 35 member D2): enables, IBA
- SLC35B4 (solute carrier family 35 member B4): enables, IDA PMID:15911612; TAS; IBA
- SLC35D4 (solute carrier family 35 member D4): enables, IMP PMID:37890669
- SLC35G3 (solute carrier family 35 member G3): enables, ISS

GO term: UDP-N-acetylglucosamine transmembrane transporter activity
Enables the transfer of a UDP-N-acetylglucosamine from one side of a membrane to the other. N-acetylglucosamine is a substance composed of N-acetylglucosamine, a common structural unit of oligosaccharides, in glycosidic linkage with uridine diphosphate.
Identifier: GO:0005462
Parent terms: is a pyrimidine nucleotide-sugar transmembrane transporter activity
